# ZNF232 (zinc finger protein 232)

Organism: Homo sapiens
Source: ChEA3 tissue library, endocrine glands
Content: genes co-expressed with the factor in samples of this tissue

Co-expressed genes (300):
THAP3, GTF2IP12, RP11-756A22.7, CTXN2, TRIM17, AC000095.12, DNAJB13, TRIM26BP, ACMSD, ATG101, RFLNA, EEF2KMT, SNUPN, SULT1A2, SLC37A4, PLGLB2, ANTXRLP1, RP11-574K11.31, PHKG1, GPS2, IDI2, RP11-15H20.8, MRPL36, RP11-113C12.4, RP13-512J5.1,
AP4B1, RP11-384K6.6, MRPL46, MTLN, RP3-454G6.2, NKAPP1, GFER, UCHL3, SULT1A4, GLYCTK, ZNF32, EOLA2, FAM86B2, SPINK13, ADAD2, ZNF267, CICP4, TRGV5, POLDIP2, C1QTNF9, RPL23AP87, POLR1H, PRIM2, LRRC37A11P, SPDYE1,
ABHD16A, CDIPTOSP, RP11-113D6.10, CST13P, NUPR2, ADH1A, FAM238A, IFT70B, STRIP1, PFN1P3, TEX13C, TSLP, DUSP9, PFN1P8, FBXL22, DDIT4L, SRP54-AS1, C6orf47, CCDC183, CSPG4P5, E2F4, CMTM2, LMO7DN, MRLN, VPS11,
ZNF22, CDR1, GPN1, TRPC5OS, PDXDC2P, PIK3R6, IGSF22, RP11-262H14.11, GLUD1P2, MNAT1, EMC9, ANKRD20A2P, ZBTB32, RP11-206L10.8, RP11-1223D19.2, SLC30A5, COQ9, AC009120.3, SIL1, AC007283.4, RP11-508N22.9, CATSPERZ, C16orf82, BMS1P7, ADRB3,
RP1-302G2.5, FAM86FP, AC092835.2, SMIM2, DRC11L, ALX3, RP11-204M4.2, CR848007.2, AC108938.5, RP13-33H18.1, PRSS51, ZNF341, PSPC1P1, BMS1P4, RP11-146B14.1, PSMD7, ACOT6, RP11-27I1.4, TUBA3D, SIGLEC22P, RP11-213G2.1, TRGV4, RP11-885B4.2, ATE1OSP, DDN,
PPP1R2, AGAP10P, ULK4P2, CD99P1, BMS1P21, RIOX1, AC005779.2, RP11-249L12.1, RP11-794P6.2, XXBAC-BPG32J3.20, RP11-611O2.3, GRIP2, CH17-472G23.1, KCNIP2, CALML3, RP11-15B24.5, RRN3P2, PPP1R2B, CXorf51B, RPL23AP1, RP11-104H15.12, RPSAP41, ULK4P1, RP5-905H7.10, ADAM7,
CTD-2547E10.6, CXorf49, CXorf49B, NBPF5P, RP11-84A14.6, MMP12, TUBA3C, GLUD1P3, ANKRD62P1, RNY4P13, RP11-303G3.6, DEFB109D, RP5-937E21.8, IFITM4P, BMS1P3, RP11-343C2.7, CCPG1, RP11-23J9.6, KIAA0040, UGT2B17, RP1-172N19.1, RP11-73B2.6, RP11-382B18.5, MRPL35, MT1X,
BP-2171C21.2, RP11-266K4.1, SLC25A24P1, LDC1P, TSSK1B, MRPL35P3, RP11-322N21.2, MIPEPP3, CTD-2285G11.1, CCDC179, TRBV27, SAA2-SAA4, CTD-2313N18.7, SPOPL, FAM236A, ZNF705A, RP11-1223D19.1, ST7, RP11-402G3.3, RP11-403I13.4, RP11-322E11.6, TDH, RP11-295P9.13, MAFA, AC096579.13,
CH17-478G19.2, RP11-369J21.13, RP3-465N24.5, DEFB109B, OR10R2, IQSEC3, EOLA1, HSFY2, RP11-402G3.5, TEX21P, XX-FW81066F1.2, TP53TG3, SORD2P, CAPN3, DEFB109A, PARP4P3, SULT1A3, TREML2, OGFOD2, RNF2P1, DCP1A, PPP1R2P1, ENPP7P4, RP11-453E17.3, TTC6,
RP11-903H12.5, RP11-23J9.7, PGBD4P3, REP15, CLDN34, AC010547.9, GREP1, ENPP7P1, H3-4, GUCY2C, AC090958.5, ADAM20P1, RNASE11, RP11-495P10.10, VXN, MBL1P, OR6E1P, CYP4F25P, COCH, ZNF705EP, TUBA3E, NKX6-2, CYP2U1, OR2C3, OFD1P6Y,
TSSK2, LA16C-306E5.2, CFAP99, RP11-96L14.8, GS1-259H13.13, RPS21P4, ENPP7P3, MED11, UBXN8, RFPL2, LILRA3, RP11-77K12.5, PFN1P6, ZNF550, AC098826.5, MCHR2, HCG27, BP-2189O9.2, CYP4F29P, ZP3RP, IGHE, RNASE4, SYNM, RP11-43F13.1, ZNF512,
ULK4P3, PHB1, KIZ, ALG1L2, CTD-2666L21.1, TAS2R12P, PPP1R2P2, AC213203.1, IFNG, ADAM5, ZCCHC18, AC007875.2, SPEM1, PRB3, INHCAP, TRGV3, SVIL2P, MICE, TPTE2P1, SCAMP1, SUV39H1, ATF7, PDPK2P, RP11-392E22.5, KCNJ10
